Organism: Mus musculus
Source: Gene Ontology annotations
Aspect: biological process
Evidence codes: IEA electronic annotation; ISO sequence orthology; ISS sequence or structural similarity

Genes annotated directly (1):
- Dcun1d1: involved in, ISS; ISO

Genes annotated directly: involved in, ISS; IEA; ISO (5):
- Dcun1d2
- Dcun1d3
- Hif1a (hypoxia inducible factor 1, alpha subunit)
- Epas1 (endothelial PAS domain protein 1)
- Dcun1d5

Further genes annotated to more specific terms (5):
Dcun1d4, Rpl5, Cdkn2a, Cops9, Rpl11

GO term: regulation of protein neddylation
Any process that modulates the frequency, rate or extent of protein neddylation.
Identifier: GO:2000434
Synonyms: regulation of RUB1-protein conjugation
Parent terms: is a regulation of protein modification by small protein conjugation or removal
Regulates: regulates protein neddylation
Child terms with annotated genes: negative regulation of protein neddylation (5); positive regulation of protein neddylation (5)
